Organism: Homo sapiens
Source: GenCC gene-disease validity submissions

Genes (1):
- PSEN1 (presenilin 1): limited (autosomal dominant, Labcorp Genetics (formerly Invitae)) PMID:17186461 PMID:17431506

Shown not to apply (1):
- PSEN1 : disputed evidence (autosomal dominant, ClinGen) PMID:17186461 PMID:20194882

Disease: dilated cardiomyopathy 1U
Identifier: MONDO:0013371
